Organism: Homo sapiens
Source: Probes & Drugs

Targets (4):
- CA1 (carbonic anhydrase 1): biochemical pActivity 5.28
- CA9 (carbonic anhydrase 9): biochemical pActivity 5.03
- CA5A (carbonic anhydrase 5A): biochemical pActivity 6.15
- CA2 (carbonic anhydrase 2): biochemical pActivity 6.95

Compound: PD177937
